Organism: Homo sapiens
Source: Harmonizome dataset Pathway Commons Protein-Protein Interactions
Set type: interacting protein
Association: protein-protein associations from low-throughput or high-throughput protein-protein interaction data
Measurement: association by data aggregation

Genes (102):
NFATC2, PYGM, PRKCB, CPLX1, HRC, UNC13B, TNNC2, PRKCA, CAMK2D, MYL1, DMD, SYT5, SLC17A7, TPM3, ACTA2, PRKCD, ASPH, MYL9, RASGRP2, NEB, SYT1, NFATC3, GRIN1, SNAP25, STXBP1,
RHO, CNGB1, VCL, MYH3, TNNC1, LMOD1, CNGA1, GRIN2A, TNNT1, ACTN2, TNNT3, ACTG2, RASGRP4, PXN, CALD1, CAMK2A, MYL3, STX1A, TPM4, GRIN2C, PYGB, SORBS3, PPFIA1, AKAP9, DLG4,
TCAP, MYH11, CAMK2B, CASQ2, NEFL, TNNI3, PPFIA2, RASGRF1, TSPOAP1, DES, RIMS1, CAMK2G, TNNI1, PPP3CA, PYGL, PPP3CB, PPFIA4, ITGB5, CALM1, MYL4, GRIN2D, ITGA1, RASGRF2, TMOD1, RYR1,
MYBPC1, RASGRP1, PLA2G4A, MYBPC2, PPP3R1, ACTN3, VAMP2, MYL6, TNNT2, MYH6, TPM1, MYL12B, TNNI2, MYL6B, PRKCZ, PPFIA3, TTN, MYH8, SORBS1, NFATC1, TLN1, GRIN2B, RAB3A, VIM, MYL2,
MYBPC3, TPM2

Gene set: TRDN
triadin. This gene encodes an integral membrane protein that contains a single transmembrane domain. As similar protein in rabbits plays a role in skeletal muscle excitation-contraction coupling as part of the calcium release complex in association with the ryanodine receptor. Alternatively spliced transcript variants encoding multiple isoforms have been observed for this gene, and single nucleotide polymorphisms in this gene may be markers for IgA nephritis. [provided by RefSeq, Oct 2011] (NCBI Entrez Gene Database, 10345)
Link: http://www.ncbi.nlm.nih.gov/gene/10345
